Organism: Gallus gallus
Source: Gene Ontology annotations
Aspect: biological process
Evidence codes: IBA biological aspect of ancestor; IEA electronic annotation

Genes annotated directly (3):
- TYSND1 (trypsin domain containing 1): involved in, IBA; IEA
- LONP2 (lon peptidase 2, peroxisomal): involved in, IEA
- ABCB11 (ATP binding cassette subfamily B member 11): involved in, IEA

Further genes annotated to more specific terms (6):
A0A8V0YJ50 ABCD2 ACACB LOC101750560 LOC107051846 TWIST1

GO term: regulation of fatty acid beta-oxidation
Any process that modulates the frequency, rate or extent of fatty acid bbeta-oxidation.
Identifier: GO:0031998
Parent terms: is a regulation of fatty acid oxidation; is a regulation of lipid catabolic process
Regulates: regulates fatty acid beta-oxidation
Child terms with annotated genes: negative regulation of fatty acid beta-oxidation (1); positive regulation of fatty acid beta-oxidation (5)
